# Telmisartan CTD 00003021

Organism: Homo sapiens
Source: Enrichr library DSigDB
Set type: genes related to a drug: targets, kinase assay hits, perturbation signatures and literature links
Resource: http://tanlab.ucdenver.edu/DSigDB/DSigDBv1.0/

Genes (42):
TJP1, OLR1, NFE2L2, MAPK14, SLC22A2, MAPK1, USP1, CCL2, CXCL12, NPSR1, SLC6A3, NPPB, ALB, TNF, CCL5, SLC12A5, CRP, SEMA3B, INS, CASP3, EHMT2, AGTR1, PPARG, ADIPOQ, TRAF6,
IRAK1, ICAM3, ABCB11, SEMA3F, HSD17B10, IL1B, MAPK3, TLR4, MIR146B, MIR146A, CD36, PTGS2, IL6, NFKBIA, RELA, ABCG1, ICAM1
